Transcription factor: TCF3 (transcription factor 3)
Species: Homo sapiens
Database: ChEA3 tissue library, muscle
Content: genes co-expressed with the factor in samples of this tissue

Co-expressed genes (300):
MEX3D TTYH3 HNRNPUL1 ARHGAP39 GATAD2A FGD1 PTBP1 FSCN1 KHDRBS1 KHSRP AKT1 TEAD2 RBM15B WASF2 CMTM3 ATXN7L3 TRIM28 SMARCA4 MARCKSL1 CAD RAVER1 GNB1 NSMF ELAVL1 SH3GL1
SF3A2 SMARCD1 NRM TNPO2 HNRNPA0 VAV2 AMPD2 ANP32B IGF2BP2 NT5DC2 U2AF2 ILF3 SPINDOC PRXL2B ZNF618 FOXO3B ERF SMARCB1 SLC25A6 LLGL1 SEPTIN9 LMNB2 RCC2 DBN1 TRAF7
PCGF2 HDAC2 CSK TRIM27 PLCG1 ARHGDIA CNIH2 MED22 MTA1 SF3B2 YWHAQ SRC SPRED2 DNMT1 TRAF4 CDH24 GNB2 PRKAR1B SOX12 SSBP4 KDELR1 ATXN2L REEP4 POLDIP3 SCRN1
ZDHHC18 PHF13 FUBP3 MOV10 TTLL4 CSNK1G2 DCAF7 DVL3 SND1 EPHB4 SAE1 SMPD4 GLI3 PRKCSH SMO SLC25A22 TCF7L1 CSNK2A2 MAPK8IP1 PHF19 TUBB FBXL19 KLF16 PTMS NLE1
FAM171A2 FAM171A1 ZCCHC3 RUSF1 ASAP1 MAGED1 NONO CCAR2 UBE2I CPSF1 CENPO POLR2A TP53 TYMS PPRC1 WIZ MEN1 MEX3A EFS STRN4 LRRC42 PTPN9 PABPC1 UNC119 SH3BP1
CBX2 TLNRD1 CPNE1 MAPK7 RPL28 RPL18 PBX4 RPLP0 CD276 MARCKS COLGALT1 PLD2 SPIN1 PSRC1 PRMT6 KCTD15 MDFI CHST14 NDOR1 DVL2 UBTD2 PCNX3 MUM1 MEST ACTB
ACIN1 GPSM1 CNPY3 CTBP2 PYCR1 SAPCD2 CDCA4 MARVELD1 POGLUT3 RAI1 NME4 HNRNPD SEPHS1 PPIA NHSL3 SYDE1 GLI2 EHMT2 TMEM198 AP2A2 TTLL12 RBM10 FBL CNOT3 NUP188
C20orf96 WDR45B POLD1 SKI RAB35 GID8 ZBTB9 KATNB1 NCS1 TRERF1 ASIC1 ANKS6 SEPTIN2 HNRNPL GNA12 SALL2 XXYLT1 CCDC102A APH1A KIRREL1 MKI67 DLG4 GNB3 SSBP3 ZBTB12
GANAB CCNE1 TBC1D16 ZC3H7B RAB34 LIMD2 NRSN2 SAMD4B ENTR1 CAPRIN1 ZNF488 STMN3 ARFGAP1 MTCH1 EEF2 PFN1 LPCAT1 IP6K1 NACC1 C1orf159 LRRC41 TMEM214 TMEFF1 FOXP4 SEC24C
ABL1 PLEKHG2 SLC75A1 TRIP6 PRRC2B SULT4A1 SH3PXD2B FAM168B GPR107 CYTH2 SUPT5H SRGAP2 HMG20B MAGED4B MEIS3P2 ODF2 SRSF6 HNRNPK SPRY4 NLGN2 XPO5 SYNGAP1 KLHL17 GNAI2 NCOA5
H2AX CRACD FBXW9 ITM2C AP3D1 PAFAH1B3 ADNP2 CUL7 HNRNPA3 FSD1 NRAS TGIF2 NECTIN2 PIK3R2 SV2A QSOX2 AP2B1 CANT1 TSEN34 ATAT1 CCND3 NAT14 TM9SF4 PAICS SF3B4
ZYX MAGED2 PIAS3 MRGBP RAC1 IGF2BP3 PCDHGC3 BOK CFL1 RIC8A EFNA4 SMARCE1 AHCY CTC-281F24.5 RPL5 TLCD3A KCNF1 STK36 LRRC8A HDAC7 TMEM39B TCF12 SEPTIN8 NIPSNAP1 WASF1
